GO term: transcription factor TFIIH holo complex
Species: Bos taurus
Database: Gene Ontology annotations
Description: A complex that is capable of kinase activity directed towards the C-terminal Domain (CTD) of the largest subunit of RNA polymerase II and is essential for initiation at RNA polymerase II promoters in vitro. It is composed of the core TFIIH complex and the TFIIK complex.
Identifier: GO:0005675
Synonyms: cyclin-dependent protein kinase activating kinase holoenzyme complex; holo TFIIH complex
Parent terms: is a nuclear cyclin-dependent protein kinase holoenzyme complex; is a carboxy-terminal domain protein kinase complex; is a RNA polymerase II transcription regulator complex; part of RNA polymerase II, holoenzyme
Child terms with annotated genes: core TFIIH complex portion of holo TFIIH complex (2); transcription factor TFIIK complex (3)
Aspect: cellular component
Evidence codes: IBA biological aspect of ancestor; IEA electronic annotation; ISS sequence or structural similarity

Genes annotated directly (9):
- CCNH (cyclin H): part of, ISS
- CDK7 (cyclin dependent kinase 7): part of, IEA
- ERCC2 (ERCC excision repair 2, TFIIH core complex helicase subunit): part of, ISS
- ERCC3 (ERCC excision repair 3, TFIIH core complex helicase subunit): part of, IBA; IEA
- GTF2H1 (general transcription factor IIH subunit 1): part of, IEA
- GTF2H2 (general transcription factor IIH, polypeptide 2, 44kDa): part of, ISS
- GTF2H3 (general transcription factor IIH subunit 3): part of, ISS; IBA
- GTF2H5 (general transcription factor IIH subunit 5): part of, IBA; IEA
- MNAT1 (MNAT1 component of CDK activating kinase): part of, IEA
